hereditary spastic paraplegia 62
Rattus norvegicus, Alliance of Genome Resources disease annotations

A hereditary spastic paraplegia that has material basis in mutation in the ERLIN1 gene on chromosome 10q24.

Identifier: DOID:0110813
Synonyms: autosomal recessive spastic paraplegia 62; autosomal recessive spastic paraplegia type 62; spastic paraplegia-62; SPG62
Parent terms: is a autosomal recessive disease; is a hereditary spastic paraplegia
Evidence codes: IEA electronic annotation

Associated genes (1):
- Erlin1 (ER lipid raft associated 1): implicated via orthology, IEA based on ERLIN1 (Hsa)
